microRNA set: Fam198a
Species: Mus musculus
Database: miEAA, miRTarBase mature

microRNAs (6):
- mmu-miR-466i-5p
- mmu-miR-466k
- mmu-miR-466l-5p
- mmu-miR-1970
- mmu-miR-466d-5p
- mmu-miR-599
